Organism: Homo sapiens
Source: Harmonizome dataset HPA Cell Line Gene Expression Profiles
Set type: cell line
Association: gene-cell line associations by differential expression of gene across cell lines
Measurement: gene expression by RNA-seq

High expression (1010):
NUMB, SH3BGR, CARS2, CAMTA2, INKA2, VAC14, VEGFA, CTSK, RDH5, NAMPTP1, PTPRN, SLC9D1, ZCWPW2, RRAD, OPN1SW, UFM1, RSPH9, NPC1, EGR2, GPR68, SLC20A1, SOD2, CHRNA9, WASHC3, HK2,
LIMK1, PLBD2, GFPT2, CNIH3, RNF112, SBSN, TRIO, STC1, LRRC15, ABCA1, TBC1D19, SIGLEC15, SPAG4, LINC01119, MTHFD2L, TMPRSS15, CA9, STEAP3, NAGS, SPAG8, FAIM2, BNIP3L, BPNT2, BBOF1, COL6A3,
FAM187A, MTMR4, FIG4, NAMPT, CHPF2, DUSP18, CCDC107, SH2B3, LTBP3, EXOC1, P4HA2, PRKCA, VKORC1, ODAD3, EVC, SMIM3, CFAP96, TNFRSF9, UGGT2, RBM43, SSC5D, PCDHGA4, PPP1R7, SLC5A3, WBP2,
DAPL1, PDK1, SEC61A1, IL1B, TPI1, PORCN, CYB5R3, SH3BGRL3, GABRQ, RGS17, COPS7A, H6PD, STMP1, MCFD2, PFKFB4, PHEX, TMEM158, SPAG7, FHAD1, EMC3, PCDHGA9, NIM1K, C22orf23, LDHA, PPP4R1L,
PLIN3, ABR, BNIP3, ITGB1BP1, ECE1, UQCC5, SEMA4F, GLRX, FAM219A, TOLLIP, EXOC4, MGARP, PDE4C, HPCAL1, RSPH3, NPTXR, ALKBH5, DRC9, STX1A, CACNA1A, CXCL2, BGLAP, PLOD1, CAMKK1, GREM1,
PPFIA4, TIMP1, WFDC3, PGK1, BRI3, PAMR1, NDRG1, AKR1B1, POFUT2, CTSL, NPHP1, MAP3K20, ENO2, SELENOF, GMPPA, IL13RA1, P4HA1, CLN5, DYNLT3, BMERB1, TMEM256-PLSCR3, ARLN, TBC1D8B, CTSA, NEIL2,
TM4SF19, XKR8, DRP2, TOM1, LTBP1, STRIP2, DNAJC25, SARAF, ITGA5, RAP2A, DCBLD2, PPP2R5B, SDCBP, PSD3, HMGXB3, IGFBP1, TUBGCP2, SLC9A8, SPRED3, NT5DC2, PLXDC1, EREG, BAALC, TFPI2, KCTD16,
VAT1L, PLOD2, MSANTD3, ITGA7, MAP1A, RAB27B, ANKRD37, POFUT4, MAP4, TIPE3, SCG5, CPA4, TMSB10, OLFML2B, GGT7, BIVM-ERCC5, LOXL2, MBD5, C2CD2, GLTP, RAB22A, KCNC4, NRXN2, SYNPO, GEM,
PDE4DIP, TSLP, ASB1, PRKAG2, MXRA7, CLIP3, SMPD1, SEC24D, ATOSB, TMF1, HLA-DRB5, HHIPL2, PCDHGC5, HTRA1, RASD2, SLC38A6, PTGFRN, C3orf18, VCAM1, SLC35E4, BBIP1, MPC2, PLCD4, ZMYND10, RAB41,
P2RX6, DNAAF4, DIRAS3, ILK, FASTK, BDKRB1, KIF13B, GBE1, TAB2, CD63, PAPPA2, ITPR1, CLDND1, CFAP36, HS1BP3, PSMD8, STXBP3, TRAPPC1, FAM131A, MMP2, B3GNT9, TBCK, APLN, TBC1D22A, ETV1,
ACO1, SUMF1, CHI3L1, AP1S1, KCNS1, PITRM1, ST8SIA5, PCSK1, SLC9A5, TMEM232, ADAMTSL1, EXTL2, CTSB, GPR146, MT2A, TPBG, ULBP1, TGFBI, COPS8, HEXB, SLC39A14, SPOCD1, PHC2, CALU, DNER,
RGS3, PLPPR4, NXPE2, TAFA3, CD68, C1S, ARSI, SLC30A7, LAMTOR5, STAC2, AP2M1, CARD19, FAM161B, OSTM1, ARHGAP22, CORO2B, SRPX, TMEM255B, TMEM44, SNED1, IL31RA, VAMP5, CCDC136, EPN2, HMOX1,
RBPJ, PAM, DOCK3, TCAF2, FHOD1, NIBAN2, WDR54, TMEM255A, GNPDA2, DNAAF19, NCS1, ZNF395, NRIP3, SPEG, IL11, CHI3L2, TIMP4, MT1X, OTOGL, BEAN1, COG6, KYNU, TACR1, KLF12, SLC39A13,
TCEAL9, SOCS5, RNASEK-C17orf49, ITK, PLAUR, CALHM2, RAET1G, ACVR1, PMM1, CXCL8, C1R, TFE3, CSTB, JAM2, C1orf54, MRPS6, NR1H2, KCNAB1, BSG, ATP6V1F, BHLHE40, NOTCH2, ALDOA, TBX15, DNAJC13,
HCN2, DNAH10, RHOQ, ANGPTL4, KIF3B, ACOX3, DRICH1, TFB1M, LRP1, KLF7, TRPC4AP, ZNF175, DEPP1, IFT43, ZNF487, PIP5K1C, GABARAP, RPS27L, SHC3, IGFBP6, MYLK, L3HYPDH, PSENEN, CC2D1B, SNX9,
DNAI3, TNXB, ATP1A2, MTPN, TMEM42, ECM2, CHODL, SLC16A6, HSPB6, GLIPR1, LOX, CAMK2A, PGAM1, GOLGA5, C1QTNF1, AOX1, COL8A1, ANO10, BDKRB2, NDP, EFHC1, PRRX1, DCUN1D3, PDGFRB, HECTD3,
CSGALNACT1, LMAN1, RRAS, KCTD18, COQ10B, MACF1, SFRP2, MMP19, NFASC, LRRC27, CEND1, HMGCL, LOXL3, TREM1, CEP250, MAP1LC3B2, MVP, DIS3, CNTF, KLHL21, NEK10, GLG1, EDIL3, RTN4, PREPL,
CETN2, ZNF25, PALMD, NUMBL, BBS2, CSF1, JOSD2, MORN2, VAMP3, FBXL13, GET1, SERINC3, CDH13, IFITM10, DRC3, ENPP2, DMGDH, IQSEC2, ANKRD29, CAPN2, CUL2, NPR2, PLEKHO1, RAB13, ITGA3,
ZC3H12A, TAF13, VPS9D1, ASPH, TCTA, ZMAT3, PLTP, RAPH1, RPGRIP1L, ITGB3, CEBPB, TACR2, FNDC4, IARS1, BHMT2, CDK20, PCDHGA2, PAQR3, FAM20C, HLA-DRB1, DNAH11, IL6, ACTR1B, GPC6, CCDC149,
DYNC2I1, OSCP1, GSTO1, SLC6A6, SVEP1, CIMAP3, BBS1, NBAS, PLEKHB2, GLT8D1, RIMS3, GNS, CREB3L1, SMOC1, SEMA7A, TCTN2, DNAJC10, H1-4, PAQR5, MRAP, CERCAM, LGALS1, CFI, ATP6V1D, FN1,
MKLN1, PLEKHM1, MTRF1L, AHR, MYH15, DNAL4, IFI44L, DPYSL2, CABP1, RAB31, KCNIP4, PKM, ALDOC, CPEB2, TMEM50A, PDPN, CC2D2A, NT5E, FAP, RMC1, GNAI3, SURF4, ZNF474, TBC1D17, FAM114A1,
ITPRIP, SPATA4, NLRP12, GCNT1, TK2, KCNMA1, MAPRE3, SLC45A1, UBE2F-SCLY, GSG1, UNC5B, PNPLA2, BABAM2, SEC31A, FGF7, FBN1, CES2, THBS2, ITGA11, CFAP45, SRA1, JKAMP, SCOC, SPACA9, TFG,
GINM1, AKAP11, WASHC5, LCA5L, ERGIC3, DDR2, VDAC1, SEC14L2, ADGRF4, ENO1, HS3ST3A1, GOLGA8F, ADAMTS12, TNIP1, SLC11A2, RASA1, KLHDC10, DPCD, UBXN6, ZNF565, CSF1R, SAMTOR, COPG1, MYO3B, NDST1,
WNT5A, COL1A1, ABI3BP, SERINC1, MAFB, FYCO1, OASL, RGS2, RNH1, SPRYD3, SNX21, PIP4P2, STUM, NRBP2, TNFSF13B, AK9, TM2D1, TFPI, FAM151B, FBXL3, CACNA1C, ST18, C5AR1, PIP5KL1, DGKG,
HERC4, MPP4, SHISAL1, DCDC1, RIPOR3, NECAB2, INSYN2B, NPAS2, TPD52L2, AGTRAP, ELAPOR1, PID1, COL7A1, POMGNT1, IFI27L2, DYNC2LI1, LY96, ZNF365, ENTPD4, SFXN3, MRPL17, LOXL1, TLN1, C1QL1, TDO2,
FOXL1, TRIOBP, CD163L1, STAM2, TNC, NKX3-1, NAPA, AHCYL1, IFT56, RNASEK, PAPPA, HDLBP, ITGA10, UBE3B, BET1, TEF, CDH4, NUDT13, CPEB1, ACSL4, GPAT3, VWA5A, HLA-DQA1, GOLGA8G, RAB3B,
RND3, ERCC5, PPFIBP1, LRRC8E, SPTLC3, TPP1, IGFBP3, CLDND2, PFKFB3, GNB5, FZD1, SARS1, RRAGA, HK1, MMP3, LRRN4CL, COMMD6, LNX1, CD82, NMNAT2, ROPN1L, COPRS, LYRM1, DNTTIP1, EPAS1,
DNAJC3, FTSJ1, CA12, MCTP2, FBXL9P, ARC, CYP1B1, MAP1LC3B, STK40, UROS, FAH, CRYZ, AGTR1, TNFRSF10D, GAPDH, SERPINE1, COMMD7, RORA, HSPA5, MAPKAPK3, FBXO8, COL6A2, CAPNS1, RAB2A, LHFPL2,
GALNT11, LIG4, PARP3, MZT1, CIMAP1C, POLR2L, PIANP, EFCAB6, MBOAT4, CTSO, PI3, CIITA, RAB5A, XYLT2, SYNJ2, ATG7, IGF2BP3, QPCTL, PRICKLE2, MAFF, CCDC148, ZNF23, TMEM167B, ZBTB4, RTN1,
SH3GL1, PINK1, LAT, AHNAK2, TMEM107, SLC25A51, RTBDN, RAB4B, HPF1, TADA3, SGIP1, KCTD12, AKR1B10, GALNT12, SPOCK1, BPGM, ZSCAN30, UBE2E3, COL6A1, EVA1C, LILRB3, TBC1D23, AMPH, COL15A1, FKBP15,
KCNE4, ROM1, TGFA, PLEKHA3, HIF1A, CXCL3, ETFB, ATP6V0D2, HEATR4, ABHD13, HIPK2, TVP23A, EFEMP2, GGH, EDNRA, BEST1, MLPH, DUSP3, RCN1, BBS12, M1AP, MICAL2, IRAK2, RAB11FIP5, SEL1L3,
HSD11B1L, TRAK2, GPC5, CGB3, TCEAL3, SLC26A4, RHEB, ALDH3B1, CCDC92, FLNC, KCNJ15, GPR108, CD151, LIMS3, KLHDC1, KDM3A, IFT70A, NFIC, ADAM8, UAP1L1, MGAT4B, UBE2V1, RABL2A, HTR7, ATP2B4,
PGM1, ADAM21, GTF2H5, GFAP, FDX2, LNPK, SERPINA6, ABCC9, CLEC3B, MAN2B2, BBS9, LRP2BP, SLC15A4, USP53, PNMA1, MFSD12, SRR, B9D2, CSMD2, WDR37, CRYM, PRSS53, SRD5A3, ZC3H12B, AMPD2,
STX2, LRRC23, TWF2, YIPF5, ARRDC3, SUGCT, SCRN2, ALDH1A3, ERRFI1, PRAF2, SLC30A9, SHBG, EPDR1, RTL9, BTBD19, CFAP61, MICALL1, SLC1A1, DOCK10, TMT1B, KTN1, EMP1, GLIS3, NRBF2, NR1D1,
ARL1, SLAMF8, DENND5A, RGS20, RTCA, BHLHE41, TMEM161B, PINLYP, MOXD1, AP2S1, SEL1L, EXT1, SQSTM1, ANKRD35, CNOT12, PITPNC1, KLHL3, MAPK7, ZBTB47, NUPR1, SERPINE2, TRABD2A, SOCS3, ZHX3, POU2F2,
PPP1R3C, THAP8, TCTN3, COL1A2, CYLD, JUN, INSYN2A, LMLN, GCK, SMS, DTNA, DET1, BCKDHA, PLEKHM2, PDZD7, RIN1, KIAA0825, THAP7, WIPI1, ABCC2, ZNF541, GLB1L, ADAMTS5, CFAP65, IGFBP7,
CNTNAP1, DPP4, DCHS2, GSDME, STAC, NAALADL2, SLC16A12, DESI1, TRIM22, TRIQK, DTWD1, PSPN, PIBF1, CCDC152, ATP6V1C1, WSB2, KDR, ENOX2, IL1A, CHMP5, CLIC4, MAPKAP1, MOSPD2, PAPPA-AS1, TPM4,
ANGPTL2, BET1L, WDTC1, PPARA, LIF, IL20RB, SPP1, SCARB2, PSMD1, SELENON, FUT8, HIVEP3, PELO, ARL6, DNAJC24, NTNG1, NLGN2, TUBB6, MAP3K6, ASAH2B, ACP5, ZCCHC24, ACTR10, SMARCAL1, ARMC9,
PNPLA3, PEA15, SHB, NIBAN1, TNNC2, PCBP3, RRAGC, RTL8C, SNX29, NSMAF, ADAM9, ERCC1, ZBTB7A, ARHGAP35, GCNT3, CALCOCO1, ATP6V1E1, IRS1, AK4, CYP4V2, SERPIND1, COPZ2, CPT1C, SNX33, GJA1,
SLC35G2, PNPLA6, ISM2, CLCF1, PCOLCE, IFT20, LIMS1, HYCC1, PCYOX1, CXXC5, JAK2, ATP13A3, SQOR, LAMP1, NFKBIZ, RRM2B, ALG2, BEGAIN, LTBP2, MEIS3, MARCHF3, VEGFB, SPATA6, MAN1B1, ZNF503,
HGF, SYT11, SLC31A2, PTGS2, TMEM131, RABGEF1, TUBA4A, ZNF404, EHD2, STEAP1B

Low expression (1464):
ZNF383, LYPD3, CEL, ZNF420, DNAH14, ZNF701, FAM53A, STOX1, FAF1, ZNF567, ZNF260, LGALSL, APOBR, NPRL3, SYCP3, N4BP3, ZNF850, ATF7IP2, PRR5, CDKN2C, ZNF600, ZNF527, RAG1, ZNF461, NEU3,
APEX1, USP28, KIFC1, TMPO, ZNF525, NGDN, DNAAF2, OBSCN, SLC25A6, STK38, FGD4, CRAMP1, ILRUN, BNIPL, C2CD3, MTF2, DDX39B, PLA2G4B, UBE2I, BICRA, PGP, LTB4R2, BAK1, NR2C1, ZNHIT6,
DMAC2L, UBQLN4, OIP5, GTF3C1, MDC1, SEPTIN6, COA4, HINFP, UCHL5, NARS2, PCSK6, HMGB1, CCNB1IP1, NOP56, DLAT, MRPL48, THAP12, POLR3K, SRRM2, PPIL1, CREBBP, GMNN, KLHDC3, TRMT10B, GINS1,
TMEM97, CLNS1A, BLTP3A, UBR2, PSPC1, SKA3, COA7, MED17, RPS3, ZNF813, SRSF3, HECTD1, LUC7L, PQBP1, WDR89, ZFP30, TTK, PPCS, UBE2K, RPS10-NUDT3, ZNF273, ZNF200, NUP153, DLK2, ZNF326,
METTL3, SLFNL1, BYSL, CHD8, PRMT5, POLR1H, METTL17, XPO5, PPP2R5D, PRPF39, ZNF263, HNRNPAB, FASTKD5, BRPF3, RNF169, NRL, WRNIP1, DDRGK1, UQCC2, THOC6, OSGEP, SRP54, GFER, DUSP22, TRAP1,
SNRPE, CCNF, SNRPF, DSCC1, RBM38, TOMM6, NAPB, AXIN1, ZNF274, ZBTB44, PET117, DARS2, TUBB, CWF19L2, FANCM, ZNF202, HNRNPA1L2, TAF11, DPH7, SUPT16H, GPCPD1, VPS16, VPS52, PCF11, DHX16,
FXN, VCPKMT, SRPK1, TGIF2, DNPH1, VTA1, CCDC17, CNNM3, TRIM27, GLYR1, NONO, TELO2, HNRNPA1, RPS18, C1orf52, LTB4R, MIS18BP1, RSPH10B, ESPL1, GLO1, MRPL42, ZSCAN32, CCDC18, POLR3B, CHORDC1,
ANKRD49, CPSF6, XPO4, GRK6, ZNF500, RNASEH2B, LSM2, RALGAPA1, MSH5, TTC5, GLMN, ZCCHC8, GGCT, LNX2, DCPS, RSF1, PABPN1, TIMM8B, MGME1, ZNF124, RNPS1, MPHOSPH8, DHX9, GEMIN2, DTD2,
ZNF611, INTS4, CWC15, SRRT, CDCA5, ZNF33B, TRIM26, LIG1, NEDD8, CBX2, TRAF2, DKC1, BAZ1A, TXNDC16, PRP4K, PHIP, SLC29A1, E2F3, LTA4H, SNRPC, TUBD1, RPS10, SH3TC1, NPAT, POLR3C,
UBIAD1, KRR1, GTF2B, CRLS1, PCNA, NSUN5, DNASE1, SNRPA1, LDLRAD2, KCTD15, KCTD14, B4GALNT3, SLC37A1, LRP3, P2RX5, NFATC1, AUTS2, SPTBN5, ESAM, FES, ANXA3, SPON2, TTC9, SMC1B, SLC23A1,
ZNF254, CARMIL3, SERPINB9, ABT1, TIGD3, DR1, HAUS4, RPP21, PYGM, L2HGDH, AKAP1, OXA1L, RIOK1, RMND5A, UBE2N, HOMEZ, TMX1, ACTL6A, NTHL1, CHTF18, PDPK1, ABCF1, DNAJA3, SNHG32, POLR1C,
ZNF709, SNRPB, KLHL28, MLLT3, GZF1, PANK2, ZNF195, SNRNP25, FAM110A, SET, ZNF506, RNF44, ZDHHC17, PDS5B, RPL36AL, RPL5, E4F1, PTBP1, EBPL, SMARCC1, NVL, UVRAG, SPCS2, PPM1B, NDUFB10,
URB2, POLR1B, RPS25, WDR46, METAP2, CRNKL1, DTNBP1, NELFE, LRRC8D, VARS1, KAT14, PARP2, BRMS1L, BAG6, RHOT2, NDUFA12, TRIM39, C6orf136, FAM76B, BRD2, ZCCHC3, ACAT2, NPIPB7, ZBTB9, CCNB2,
NAA60, NOSIP, RPUSD4, MED20, NXT1, PIH1D1, SCYL2, CCAR1, ATP5MG, RPL18, NEMF, PRRC2C, ARHGEF19, ACIN1, RNF115, BZW2, NDUFAF5, FANCE, HMOX2, FRS3, POLR1D, ANAPC15, TIMM8A, MTO1, HNRNPU,
ZNF529, XRCC3, FANCI, WRAP73, DPAGT1, UBALD1, H2AX, GRWD1, MTFR2, KANSL2, ZNF184, DPH2, DICER1, TAF4, RAB11FIP1, RCC2, RNF31, EMSY, NEDD9, ZNF670, ATL2, ZNF331, ZNF480, DENND2D, ZNF83,
ZNF540, RSPH10B2, SOWAHD, MPIG6B, CARD11, ZNF736, RHOV, GRIN2D, SMO, ADAMTSL5, ZNF790, ZNF793, PALD1, BMP8A, PRICKLE1, ZNF14, FSIP2, PGCKA1, ZNF571, GPR83, FOXD4L1, ZNF680, CDC42BPG, ZNF606, AGPAT2,
ZNF566, MTAP, YDJC, PRR22, ZNF44, CDYL, HNRNPL, MRPL57, TPR, TBX19, ZNF431, UBE2NL, PHF3, RUMY4, CABLES1, JADE3, SNRPB2, PAM16, HEATR5A, HAUS7, TIMELESS, ALDH16A1, DDIAS, VARS2, PRRC2A,
DNAJB7, KDM3B, HNRNPC, ZNF714, NUBP2, MGAT4A, ZNF669, RSPO1, RPS6, ZNF100, H3C10, ZFP14, AKAP17A, SENP6, EXOC6, NCAPD3, KLHL9, SC5D, RPL13A, GMPR2, ZNF91, ZBTB2, HNRNPH3, NT5C3A, MAPK13,
TBCC, CDRT15, TADA1, PAK1IP1, ZNF207, UTP14C, TMC6, EXO1, RPAP2, ZNF816, IPO4, ZKSCAN4, ZNF468, ACTR6, RPS29, NDUFC2, U2SURP, CYTH1, EEF1G, TSC2, MCM8, PRIM1, EEFSEC, ZNF573, CREBZF,
NUDT16L1, AQP11, NFYA, LRRC69, CTCF, DDX19B, TMEM177, ARFGAP2, ZNF585B, PKMYT1, LIG3, G2E3, ALG8, BEND3, ZNF174, MSH5-SAPCD1, SLX9, SLX4, LMNB1, GTF2H4, ITPA, SAP18, TAF8, FUS, FAM135A,
CSNK2B, C19orf48P, MPST, CKS1B, RNF8, EEF2KMT, GABPB1, ILF3, RPL10A, U2AF2, BAG1, BUD13, ZNF107, NUP210, C1orf50, CENPA, DEF6, MRPS26, CDK11A, DBF4B, SNRNP200, RPF1, CNPY3, RNF214, SFXN2,
FIRRM, PILRB, RPL22, LIN9, SMAP1, CRLF1, ZNF644, ATP7B, ZNF607, PNRC2, CDCA8, ZNF875, ZRSR2, BCL2L12, PHF14, DNTTIP2, NRM, PRPF3, POLG2, FUBP1, PMF1, TICRR, ATXN7L3B, BMP8B, TC2N,
ZNF429, EML2-AS1, PEAK3, CMTM8, ZNF732, ZNF737, YWHAH-AS1, DCST2, HACD4, CPLX1, ZNF345, HHEX, CD79A, TMEM238, S100P, PNPLA4, ZNF724, SLC2A4, CEACAM1, BAZ2A, NLRX1, FGFR4, RPL12, MTMR1, UBOX5,
DPF2, MRPS34, POU2F1, SCFD1, RPS11, SNRNP70, FDX1, HNRNPH1, SIRT5, PATZ1, NUP107, PIGW, TBL3, ILF2, MAZ, USP49, TRAIP, MAPK8IP3, HAUS8, PLEKHA7, TJAP1, DBR1, NFRKB, PPM1D, KYAT3,
CHFR, ZNF496, CYP1A1, CHN2, POLQ, TSACC, NOP9, PIGC, KIF2C, PPP1R12A, ZNF320, EAPP, CMTR1, RPL7, RHOU, SMC1A, HMGCS1, EED, SNRPD3, MEX3A, NKAPD1, ZNF346, NEDD1, ELOB, TNRC6B,
RFC4, TMEM123, CNKSR1, LIPT2, GAREM2, LLGL2, DHODH, CCDC138, C6orf163, EHMT2, SFPQ, CARD8, RNF149, ZNF443, PWP1, ZNF605, PTPRA, FOXRED1, MGRN1, TRAPPC6B, TEX19, CDK8, FAM133B, CEP57, CCZ1,
TOX4, FAAH, ZNF121, PHYKPL, RTEL1, PRORP, TMEFF1, TACC3, SUCLA2, WASH4P, BCLAF1, MBIP, MPHOSPH9, RAB21, PSMC6, KIF22, UPF1, FSAF1, ZNF808, MCM7, TROAP, MLST8, CEP85, RNF5, TBC1D10C,
KMT2A, NNT, CTAGE9, REC8, RRN3, SNX5, NPIPB4, ZNF844, CLASRP, SHLD1, ZNF675, LPAR2, LRP5, AUNIP, ARID1A, RAD9A, ANKHD1, IDH3B, SLC5A6, FOCAD, SPTSSA, B4GALNT4, IGSF9, ZNF141, KCNK5,
PALM3, SLC27A2, CBFA2T3, TMEM45B, NSG1, RARRES2, SELENBP1, SMCO3, ZNF568, ZNF879, ZNF878, LGALS4, NMNAT3, ZNF354A, OBSCN-AS1, ARHGEF16, ZNF43, CCNJL, RP1L1, ZNF597, ZFP28, COX6B2, BIK, WNT11, ZNF570,
MIP, LRRC3, SYT12, SPIB, ZNF28, TMEM216, ZNF845, ZNF708, AARS2, NUDT4, NOP58, JPT2, CKAP2, SETMAR, XRN2, CEP83, CYRIB, ICMT, H4C5, ZNF75A, MTA2, INTS15, CEP95, TLL2, VEZT,
STXBP2, PARP1, MBTD1, PFDN6, RBM7, DEPDC4, RTRAF, H4C9, SNRNP48, SBNO1, PTGES3L, ICE2, ZNF473, ZNF551, CAD, DNAJC2, PSMF1, SIRAL1, ZNF564, MAP4K1, RAD54L, NET1, GGA2, AP1G2, WDR70,
STRBP, ANKRD46, TDRD3, PKP2, ZNF266, SLC25A3, TAF1D, CDK18, STX6, UMPS, ZNF140, CDC25C, ST6GAL1, C6orf62, DNA2, TOPBP1, TDP2, NUTM2G, NUTM2F, DCUN1D5, PAN3, CCNL1, ADAT3, NCAPH, HDIP1,
TDG, RNF34, WDR75, CPSF4, ZNF48, RRP36, POLE2, MIA2, FIGNL1, TARDBP, LINC01560, MTOR, TGIF2-RAB5IF, CACNB2, PSMA6, FKBPL, ZNF598, YTHDC1, TBCEL, RPUSD1, EI24, ZNF765, APAF1, ABHD16A, HMBS,
GNG5B, TAF5, CBX3, CAPN15, SWSAP1, TOR3A, RFC3, BUB1B, MYBL2, FDPS, ZKSCAN3, SNRPD1, ZNF430, ZNF343, HMGN2, MAP3K1, EEF1E1, RBM25, NUDT21, ARIH1, TADA2A, XPR1, GCDH, FOXD4L4, GEMIN5,
PMS2, ZNF562, NUDT15, DTL, CTNNBIP1, ANP32A, HNRNPK, SMIM13, SOS2, MRPS21, NFYB, KPNA2, RBM23, TOP2A, TRAF7, DCTPP1, SLX4IP, DDX51, ASPRV1, CDKAL1, HCG27, PAQR6, SPDYE1, H2BC5, PDCL3,
NUP160, RPL7L1, CIAO3, TTF2, CERS4, AURKB, F12, HOXA10, RPGRIP1, ZYG11A, LRRC19, GRIN3B, RASGRP2, CLMB, PLBD1, ZNF470, MGAT3, ZNF66, TRPM2, CECR2, PDGFD, CRYBG2, TRIM71, MYO1A, BMP4,
CAMSAP3, MGMT, LRRC61, CDKN1C, ZNF347, RAB25, C19orf33, SLC16A8, LAMC3, ACHE, NPNT, SLC9A2, RPP40, COL18A1, KNOP1, ZNF569, RIF1, NAP1L1, AKAP8L, STK11, EIF4A3, RXRB, DIS3L, MTHFS, CHTOP,
GTF3C6, ZNF852, ARL17B, ZBED4, RC3H1, EZR, CYTH2, NUF2, PMF1-BGLAP, POLR3E, UPK3B, TMEM183A, RPL21, ALDH5A1, SNRNP40, ACAT1, PIK3C2B, HNRNPCL1, RAB6A, CDS2, TEC, ZNF8, PUM1, TNFRSF13C, AASDHPPT,
BCAT2, LRRC47, ZNF318, ATP11A, SURF6, ANP32B, KCNJ14, CORO7, KIF20A, ZNF747, ZNF154, POMZP3, RANBP9, WDR24, TRMT6, CHEK1, AGO2, CCDC88C, GPD1, GLS2, FAHD2B, PPP2R1B, MYLIP, RPL38, HNRNPA3,
H3-3A, TBC1D22B, CPSF7, CENPF, CYP2D6, NKRF, DDX42, MRE11, TGM1, TBC1D15, SPEN, SERBP1, BANP, ZBTB39, SLC25A23, NFXL1, POGK, NSUN2, DCP2, NOL7, HTATSF1, ZNF3, PIGQ, ELF2, IBA57,
SAE1, EEF1A1, RSRC2, MED4, BAIAP2L2, METTL18, ZW10, GSDMB, SAC3D1, USPL1, CERS1, DCAF11, EMB, SLC37A4, PTMA, DNMT1, PDCD11, TMCO6, METTL22, DXO, SOX7, CPEB3, LSM7, UNC5CL, MRPL2,
HELZ, ATAD2B, PRUNE1, GMDS, PNN, SETDB2, POTEF, ATXN2L, UQCC4, MYH10, HNRNPR, STAG2, INPPL1, PCED1A, DEK, DUSP2, ZNF385C, THAP2, JMJD8, EXD2, RPL36A, RPS2, TET3, RRP15, BPTF,
ZNF485, HOXA13, RASL11B, IL3RA, ZNF595, FAM209A, JSRP1, PHETA2, KLHDC9, COCH, GALR2, B3GNT3, SLC44A4, PPIAL4D, ZNF610, LINC01619, HES4, FOXA1, SACK1E, INHBC, CAMKV, P2RY2, ZNF682, ZNF681, CEACAM6,
RBM17, ZNF613, H2AC11, RPS4Y1, ZNF585A, LRPPRC, MTERF2, ZNF580, CCDC85C, SPRN, ACTR3C, TST, ZNF594, AHCTF1, LINC01547, PTP4A3, PUS7, HMGN4, CCNA2, RASIP1, ZNF558, ZNF101, LUC7L3, KDM1B, LBR,
PGGT1B, FAAP100, NBEAL1, LEMD2, XPO1, FLVCR1, ZNF138, WFIKKN1, ZSCAN16, LSG1, HMGN3, SLC25A19, RESF1, PUS3, ZDHHC4, PRR3, EIF4EBP2, TXLNG, UCP3, TRABD, POLD1, SETDB1, CCZ1B, CHERP, HMGB3,
PPP1R15B, NFE2L3, SHANK3, USP6, NADK, STK38L, RUMY3, FAM107B, PYGO2, ZSWIM9, SAPCD1, SIN3A, FANCD2, NASP, FAM174B, TRA2A, ZSCAN31, EXO5, DOP1A, NAA20, ZKSCAN8, CEP295, METTL8, ZNF213, HIKESHI,
RUVBL2, PIAS4, TRA2B, RCCD1, TFAP4, NFATC2IP, PRDM10, KIAA1958, SAFB, BRD8, RAB6C, ZNF821, NLE1, SNX6, KREMEN2, TSEN54, WDR4, ZNF74, OVGP1, KIF4B, DDI2, THG1L, KCTD5, RACGAP1, CAAP1,
PPP2CA, ARMC6, FBXL12, ZNF382, MSH2, NOPCHAP1, NANP, PNPT1, CFAP20, YJEFN3, C3orf62, TRIM13, CTAGE1, TTLL4, CDC7, NUSAP1, ARMC7, MRPL28, GTF2I, PIPOX, MAPK14, EXOSC6, CUL9, HNRNPA2B1, CHMP4A,
KNSTRN, BLM, XKR9, TEDC2, CENATAC, USP39, ELAVL1, SPC25, PRPF38A, SF3A3, CDC20, CLDN15, GAR1, HSD17B7, NSUN6, SUGT1, TIPRL, WDR12, ABCB7, CDC23, NIPSNAP3B, UBN1, NUP155, CCDC59, MRPS18B,
PPP1CC, ASRGL1, COP1, SPMIP4, SAFB2, NAA10, CEBPZ, MBNL3, THOC3, TMEM131L, NUCLEOLIN, TLNRD1, KIF4A, NUDT3, HERC1, HOXA7, NTN3, ACSBG2, GADD45G, TMEM204, HPD, HSD17B13, MAP3K15, WDR72, PDGFRL,
USHBP1, DAND5, ZNF69, SCAND3, SPDEF, ZBTB32, GFRA3, SLC5A2, ERVMER34-1, CLDN6, ARHGAP8, FBXW12, ALDOB, SLC17A9, KIF26A, CENPL, ANKS3, NIPBL, AMER1, PBX2, MRPS14, NUP50, CENPN, PAFAH1B2, PPT2,
PPIE, ZNF846, RPS17, ENO3, ZNF799, SGO1, ADISSP, METTL13, PTBP2, TWNK, CCT2, ZNF713, ZNF394, SPAG5, HNRNPM, FASTKD4, SCAI, GNL1, ZBTB35, DYNC1LI1, JUP, KMT5C, ACACA, ADNP, PRDM11,
TSPAN33, STYX, RAB40C, ATP6V1G2-DDX39B, ABCC5, PPP5C, PTAFR, DDX55, MSRB1, ALG9, ARID4B, ZNF227, TMCO1, C1orf35, ST6GALNAC2, FOXRED2, KCNRG, RNF26, CHKA, NIFK, BRD1, RPUSD2, ARL17A, DDX6, SRSF10,
TASP1, PLIN2, TPRKB, TTLL9, CLPTM1L, NUP133, BRICD5, GCSH, PRICKLE4, TIAM2, DDX52, NIP7, TEFM, AIRIM, MERTK, SRSF7, B3GALNT2, BCL2L11, TCF20, TRMT1L, HECTD4, PPT2-EGFL8, VWA7, PGGHG, EME1,
KLHDC2, RO60, WDR33, HMGB2, ARID2, CHD4, HNRNPA0, CDK1, ZNF211, RBM41, RSPH4A, ZMYM2, DENND4B, RNF207, MARCKSL1, KNTC1, PEX6, DDX21, CDADC1, UBAP2L, PRKD2, TMEM230, DOK3, ITPKB, CENPM,
AKAP8, LRRC8B, PPP2R3B, ZNF92, CEP76, HEXD, NRARP, FCHSD2, SLC38A9, RBMXL1, EBNA1BP2, MAVS, KLC4, SLC23A2, FRAT2, ALG6, DHX15, LRRC45, ANKS1A, VPS36, MARCHF5, MAU2, MCUR1, RBM6, G3BP1,
ZNF317, SF1, PAPOLG, ZNF853, BDP1, PSMG3, PLK1, INTS6, PRPF19, SLC25A5, CDIP1, NPIPB6, LSM14A, ZNF544, RCOR2, NSUN4, HDAC1, PPA1, KIF14, TAF1, MAD2L1, ALDH3A1, RGS9, KLC3, NEDD8-MDP1,
PYCARD-AS1, NAALADL1, GP6, CSF2RA, RTN4RL1, HUNK, NUP62CL, APOA1, EYA2, RBP4, CYGB, RBPMS2, CYP26A1, ESPN, CFAP92, SYNPO2L, SLC35G5, PLIN5, RBM11, CLDN3, ZIC5, PRKCQ, PRR15, CPAMD8, DRC5,
GYG2, C1ORF134, FAM110C, IRAG2, ZNF766, PIP4P1, VDAC3, PRKX, AKAP9, FEN1, NLN, ZNF133, RPL39, STRN3

Gene set: u87
